# somitogenesis

Organism: Danio rerio
Source: ZFIN single-gene phenotypes, by affected structure or process
Aspect: biological process

The formation of mesodermal clusters that are arranged segmentally along the anterior posterior axis of an embryo.

Genes whose perturbation gives this phenotype (62):
- ripply1 (ripply transcriptional repressor 1): (disrupted) TL + MO1-ripply1 ZDB-PUB-051214-10
- foxd5 (forkhead box D5): (disrupted) WT + MO1-foxd5 ZDB-PUB-091023-32
- psen2 (presenilin 2): (disrupted) WT + MO1-psen2 ZDB-PUB-090706-9; (disrupted) WT + MO2-psen2 ZDB-PUB-090706-9
- tbx6 (T-box transcription factor 6): (disrupted) tbx6<te314a/te314a> ZDB-PUB-970210-13; (disrupted) tbx6<ti1/ti1> ZDB-PUB-051214-10; (disrupted) WT + MO1-tbx6 ZDB-PUB-091023-32; 5 more
- pcdh18a (protocadherin 18a): (delayed) WT + MO1-pcdh18a ZDB-PUB-080515-2
- ybx1 (Y box binding protein 1): (delayed) AB + MO3-ybx1 ZDB-PUB-190811-3; (delayed) AB + MO4-ybx1 ZDB-PUB-190811-3
- her7 (hairy and enhancer of split related-7): (disrupted) her7<hu2526/hu2526> ZDB-PUB-100504-24
- tbx16 (T-box transcription factor 16): (arrested) tbx16<b104/b104> (AB) ZDB-PUB-970210-12; (disrupted) tbx16<kt378b/kt378b> ZDB-PUB-120815-20
- ctcf (CCCTC-binding factor (zinc finger protein)): (disrupted) WT + MO4-ctcf ZDB-PUB-110207-26; (disrupted) WT + MO3-ctcf ZDB-PUB-110207-26
- mib1 (MIB E3 ubiquitin protein ligase 1): (disrupted) mib1<ta52b/ta52b> ZDB-PUB-051214-10; (delayed) mib1<ta52b/ta52b> ZDB-PUB-100726-2; (delayed) mib1<ta52b/ta52b> ZDB-PUB-970210-17; 1 more
- tp53 (tumor protein p53): (increased duration) tp53<ka801/ka801> (AB) ZDB-PUB-190724-8
- dkk3a (dickkopf WNT signaling pathway inhibitor 3a): (disrupted) WT + MO1-dkk3a ZDB-PUB-101222-33
- smg5 (SMG5 nonsense mediated mRNA decay factor): (process quality) TU + MO1-smg5 ZDB-PUB-090511-1
- popdc1 (popeye domain cAMP effector 1): (arrested) WT + MO2-popdc1 ZDB-PUB-121010-19; (arrested) WT + MO1-popdc1 ZDB-PUB-121010-19
- foxc1a (forkhead box C1a): (process quality) foxc1a<nju18/nju18> ZDB-PUB-150301-7; (process quality) foxc1a<nju19/nju19> ZDB-PUB-150301-7; (process quality) WT + MO2-foxc1a ZDB-PUB-150301-7
- zeb2a (zinc finger E-box binding homeobox 2a): (disrupted) WT + MO3-zeb2a ZDB-PUB-100105-17; (disrupted) WT + MO4-zeb2a ZDB-PUB-100105-17
- rapgef1a (Rap guanine nucleotide exchange factor (GEF) 1a): (disrupted) y1Tg + MO1-rapgef1a ZDB-PUB-210410-8; (disrupted) y1Tg + MO2-rapgef1a ZDB-PUB-210410-8
- chd7 (chromodomain helicase DNA binding protein 7): (process quality) y1Tg + MO1-chd7 ZDB-PUB-120301-9; (disrupted) AB + MO1-chd7 ZDB-PUB-120301-9; (disrupted) AB + MO1-chd7 ZDB-PUB-110914-18; 1 more
- zgc:92360 (zgc:92360): (delayed) WT + MO1-zgc:92360 ZDB-PUB-130416-20
- smg6 (SMG6 nonsense mediated mRNA decay factor): (process quality) TU + MO1-smg6 ZDB-PUB-090511-1
- churc1 (churchill domain containing 1): (disrupted) WT + MO2-churc1 ZDB-PUB-100105-17
- upf2 (UPF2 regulator of nonsense mediated mRNA decay): (process quality) TU + MO1-upf2 ZDB-PUB-090511-1
- gon4lb (gon-4 like b): (decreased process quality) gon4lb<vu66/vu66> ZDB-PUB-180405-9
- psenen (presenilin enhancer, gamma-secretase subunit): (disrupted) WT + MO1-psenen ZDB-PUB-060210-19
- itga5 (integrin subunit alpha 5): (disrupted) itga5<tbfe1/tbfe1> ZDB-PUB-090731-16
- camk2n2a (calcium/calmodulin dependent protein kinase II inhibitor 2a): (disrupted) WT + MO1-camk2n2a + MO4-tp53 ZDB-PUB-101011-53
- dsc2l (desmocollin 2 like): (disrupted) TL + MO4-dsc2l ZDB-PUB-120117-1
- ctnnd1 (catenin delta 1): (disrupted) WT + MO3-ctnnd1 ZDB-PUB-120823-4
- hes6 (hes family bHLH transcription factor 6): (increased duration) hes6<zm00012575Tg/zm00012575Tg> (AB) ZDB-PUB-100726-3
- notch1a (notch receptor 1a): (disrupted) notch1a<tm145/tm145> ZDB-PUB-970210-13; (disrupted) notch1a<b420/b420> (AB) ZDB-PUB-010813-2; (disrupted) notch1a<tx201/tx201> ZDB-PUB-970210-13; 9 more
- atoh8 (atonal bHLH transcription factor 8): (disrupted) AB + MO1-atoh8 + MO5-tp53 ZDB-PUB-100614-28
- pabpc1a (poly(A) binding protein, cytoplasmic 1a): (delayed) AB + MO1-pabpc1a ZDB-PUB-190811-3
- abraa (actin binding Rho activating protein a): (disrupted) WT + MO1-abraa ZDB-PUB-120724-16
- kank3 (KN motif and ankyrin repeat domains 3): (decreased process quality) WT + MO1-kank3 ZDB-PUB-120306-19
- dlc (deltaC): (disrupted) dlc<to202/to202> ZDB-PUB-970210-13; (disrupted) dlc<tm98/tm98> ZDB-PUB-970210-13; (disrupted) y1Tg + MO5-dlc ZDB-PUB-060412-22; 1 more
- cul2 (cullin 2): (disrupted) s843Tg + MO1-cul2 ZDB-PUB-080331-16
- gli2a (GLI family zinc finger 2a): (disrupted) gli2a<ty17a/ty17a> ZDB-PUB-970210-13
- draxina (dorsal inhibitory axon guidance protein a): (process quality) WT + MO1-draxina ZDB-PUB-120125-37; (process quality) WT + MO2-draxina ZDB-PUB-120125-37
- aph1b (aph-1B gamma-secretase subunit): (disrupted) WT + MO1-aph1b ZDB-PUB-060210-19
- ccdc80 (coiled-coil domain containing 80): (disrupted) WT + MO1-ccdc80 ZDB-PUB-140911-4; (disrupted) WT + MO2-ccdc80 ZDB-PUB-140911-4
- numb (NUMB endocytic adaptor protein): (decreased process quality) WT + MO3-numb ZDB-PUB-120306-19
- dsg2.1 (desmoglein 2, tandem duplicate 1): (disrupted) TL + MO1-dsg2.1 ZDB-PUB-120117-1
- dnm2a (dynamin 2a): (disrupted) AB + MO4-dnm2a ZDB-PUB-160205-3; (disrupted) AB + MO3-dnm2a ZDB-PUB-160205-3
- scube2 (signal peptide, CUB domain, EGF-like 2): (disrupted) scube2<tz310b/tz310b> ZDB-PUB-970210-13
- sox17 (SRY-box transcription factor 17): (delayed) WT + MO2-sox17 ZDB-PUB-101011-54
- gas7a (growth arrest specific 7a): (disrupted) TU + MO2-gas7a ZDB-PUB-121102-19
- upf1 (UPF1 RNA helicase and ATPase): (process quality) TU + MO1-upf1 + MO4-tp53 ZDB-PUB-090511-1; (process quality) TU + MO2-upf1 ZDB-PUB-090511-1; (process quality) TU + MO1-upf1 ZDB-PUB-090511-1
- neo1a (neogenin 1a): (disrupted) WT + MO1-neo1a ZDB-PUB-040415-3; (disrupted) WT + MO2-neo1a ZDB-PUB-110207-19; (disrupted) WT + MO2-neo1a ZDB-PUB-040415-3
- fzd2 (frizzled class receptor 2): (disrupted) WT + MO2-fzd2 + MO3-fzd2 ZDB-PUB-061020-8
- setb (SET nuclear proto-oncogene b): (decreased process quality) ia10Tg + MO2-setb ZDB-PUB-210708-2; (decreased process quality) ia10Tg + CRISPR1-setb ZDB-PUB-210708-2
- dld (deltaD): (disrupted) dld<tr233/tr233> ZDB-PUB-051214-10; (disrupted) dld<tm223/tm223> ZDB-PUB-970210-13; (disrupted) dld<tg22a/tg22a> ZDB-PUB-970210-13; 3 more
- dub (duboraya): (disrupted) WT + MO1-dub ZDB-PUB-061020-8
- fgf8a (fibroblast growth factor 8a): (process quality) fgf8a<ti282a/ti282a> ZDB-PUB-140403-2
- supt6h (SPT6 homolog, histone chaperone and transcription elongation factor): (arrested) supt6h<sbu2/sbu2> ZDB-PUB-070629-6; (disrupted) supt6h<sbu2/sbu2> ZDB-PUB-070629-6
- cap1 (cyclase associated actin cytoskeleton regulatory protein 1): (disrupted) WT + MO1-cap1 ZDB-PUB-070813-30
- cdc25b (cell division cycle 25B): (decreased functionality) cdc25b<cz319/cz319> ZDB-PUB-120928-30
- lrrc8aa (leucine rich repeat containing 8 VRAC subunit Aa): (disrupted) EKW + MO1-lrrc8aa ZDB-PUB-161001-4
- rtf1 (RTF1 homolog, Paf1/RNA polymerase II complex component): (disrupted) rtf1<kt641/kt641> ZDB-PUB-070907-8
- mapk14a (mitogen-activated protein kinase 14a): (disrupted) WT + MO1-mapk14a ZDB-PUB-101222-33; (disrupted) twu3Tg + MO1-mapk14a ZDB-PUB-101222-33
- vangl2 (VANGL planar cell polarity protein 2): (disrupted) vangl2<tk50f/tk50f> ZDB-PUB-140904-9
- ptk7a (protein tyrosine kinase 7a): (disrupted) ptk7a<hsc9/hsc9> ZDB-PUB-140904-9
- psen1 (presenilin 1): (disrupted) WT + MO3-psen1 ZDB-PUB-090706-9; (disrupted) WT + MO1-psen1 ZDB-PUB-060210-19

Further genes annotated to more specific terms (8):
- cdh2 (cadherin 2, type 1, N-cadherin (neuronal))
- chsy1 (chondroitin sulfate synthase 1)
- fbxo5 (F-box protein 5)
- her1 (hairy-related 1)
- igf2a (insulin like growth factor 2a)
- igf2b (insulin like growth factor 2b)
- nphp3 (nephronophthisis 3)
- rgs3a (regulator of G protein signaling 3a)

Identifier: GO:0001756
Synonyms: formation of mesodermal clusters
Parent terms: is a anterior/posterior pattern specification; is a segmentation; is a anatomical structure formation involved in morphogenesis; part of chordate embryonic development; part of somite development
Child terms with annotated genes: somite specification (7); somite rostral/caudal axis specification (4); axis elongation involved in somitogenesis (3)
